# NR2C2 GM12878 hg19

Organism: Homo sapiens
Source: Enrichr library ENCODE TF ChIP-seq 2015
Set type: target genes near binding peaks of a transcription factor in ChIP experiments
Resource: http://genome.ucsc.edu/ENCODE/downloads.html

Genes (593):
SMARCD2, OSBP, FGF14-IT1, PAM16, TEX2, FAM120C, LAS1L, BANF1, RPS14, DPCD, AIDA, SCAP, TIMM8B, CCDC47, PRDM4, SCAF1, LOC285456, PEX1, GINS3, PRPF6, CHMP4B, PMPCB, DNAJA2, EFL1, DDX11L2,
CPPED1, LYSMD1, RPRD1B, FAN1, PSMD9, EXOC2, EIF2B3, FBXW5, MIR4754, B4GALT4, COASY, DCAF5, NUDT5, MARCKSL1, PSMC5, C16orf86, SNRPA, EIF1AD, PEX13, RPS15A, KNOP1, PCNX3, SNRNP200, MRPL43, WDPCP,
HDGF, ACO2, TAF5L, ATP11A, TTLL1, SEPTIN1, ZGPAT, PTCD1, GOLGA4, SNRPF, VAMP4, LRRFIP2, LOC100505964, LOC100128338, TMCO1, FCMR, PALB2, DPH7, TMA7, BRD8, BRD9, FBXL15, PHF12, MAP3K6, DHX8,
BOD1L1, SF3B4, ALKBH1, CD7, MTRF1, SPATA2, PCBP1, GORASP1, SOAT2, ZHX1, EEF1B2, EBAG9, MED8, STK11, TRIP13, ZNF446, WTAP, SNORD51, SSH1, ZHX1-C8orf76, TRAF3IP2-AS1, MSANTD4, CLUH, TMEM25, RARS2,
MAFG, TWF2, PTAR1, THAP1, COPS4, PARPBP, RPL29, CCT8, CCDC59, CHCHD1, MORN2, CPSF4, RBKS, YARS1, GPS2, PRRT3, RPS20, NDUFA5, HIKESHI, LOC283481, ACBD3, MALSU1, KISS1, COMMD3, TSR2,
TAF2, PTGR3, EHMT1, LOC100505715, B4GALT1, MAFG-AS1, YIF1B, TWNK, C2CD5, TMEM101, THOC2, FBXL19, MIR148A, TMEM167B, WDR12, PGD, CCDC12, RPS21, PRPF40A, PUS10, ZNF513, ALG14, SAMD10, CLNS1A, MRPS10,
MORC2, SUPT16H, TAS1R3, MIR3177, BSDC1, CSAD, URB2, FBXL19-AS1, REV3L, MRPL20, IFT20, MRPS23, TRAPPC13, POC1B-GALNT4, TENT2, HMGXB4, UROS, FOXS1, ASB8, U2SURP, EYA3, SNORD54, C9orf85, GPR108, TTYH1,
WDR7, MAP3K11, DYNLRB1, EMG1, PYCR3, MIR4690, GALNT4, RNF121, TTI1, GBF1, TRAPPC12, PCBP1-AS1, ACP4, TBXAS1, YME1L1, PPM1B, CENATAC, TNNI1, SLC25A17, MRPS15, GANAB, SHFL, TIMMDC1, RPF1, TBC1D14,
RANBP1, LOC100130691, RPS25, BRD3OS, HNRNPUL2, TRIP12, DHX35, RPL35, KMT5A, LAMTOR3, ERI3, NCDN, DCTN5, HEATR5A, LMTK3, AP4B1, SIGIRR, COX15, TBC1D10C, DDA1, RASGRF1, SMYD5, HNRNPUL2-BSCL2, TAOK3, RPL31,
NDUFB7, INO80, RAB11FIP2, KCNN4, MYG1, INO80B-WBP1, SAP18, MTMR14, COX19, VPS54, PPIH, MDH1, PNPLA4, POMT1, IGSF9B, KDM4D, KRAS, PLEKHJ1, PSMD3, NDUFS1, ATP12A, PLVAP, KLHDC10, C8G, FBXO30,
RAF1, MRPS16, INTS1, TOMM70, SDR39U1, MIR3656, RPL34, SCAMP4, BROX, TRMT1, CNOT9, TOMM40, ARMH3, DERL1, CD300A, BCCIP, MASTL, SHPRH, ATP6V1A, TRMT2A, GBE1, GOLGB1, CSNK1G1, TMED10, TAF6L,
RIF1, SLF1, TCEA1, SLIRP, SLC25A6, COG3, POLRMT, GLRX5, CTR9, DYNC2I1, TBC1D22A, PSMA6, TSR1, CSF2RA, ZDHHC15, IKZF2, HIPK2, NOL7, SDHAF1, GMPR2, KDM8, STOML2, DDR2, LOC100130386, COMMD3-BMI1,
ABRACL, TMBIM4, CHCHD4, SEC24C, PRKACA, C6orf89, ZNF567, DYNC2H1, ARRDC1-AS1, ANKIB1, PNISR, DHX57, IFFO1, ZMIZ2, GPATCH8, SCLY, GTF2F1, SIPA1, LSM7, TRIM23, MIGA1, NDUFAF6, TUG1, ROMO1, MANEA,
PEX16, CCDC142, PEX14, MRPL53, SGSM2, QSOX2, CDKL3, UQCC1, HUS1, HEXD, MRPL36, WDR13, PIKFYVE, PGGT1B, TRAPPC4, HPD, LRP12, MRPL11, NAA15, CALML5, GCN1, CCZ1B, RBM48, ZBTB6, MMEL1,
ADAT3, TIMCC, ASXL1, KIAA0825, ST3GAL6, SPPL2B, HSPA5, TMEM43, VPS13D, SNHG10, AGPS, FAM193B, BAZ1B, CWC15, ANAPC15, ACAD10, ZNF302, TYW5, DUS1L, NEDD8, SNRPB2, PET117, EIF3M, DPP9, ZNHIT2,
CCDC51, PSMD14, CCDC146, RBM8A, UTP23, MIR27B, ASGR2, MIR4664, RSRP1, LOC100302650, PHF5A, DCP1B, SCARNA13, INTS4, RRAS, LOC100302401, ZNF596, RPS26, LOC100507266, ATP5ME, SZT2, LACTB, SNRPA1, ESRRA, MANBAL,
LRPPRC, SRXN1, FKBPL, MAIP1, AFG2A, NACC2, MIR663B, RPS5, ECSIT, PYM1, PSMB7, RPL27, DNAJC11, ZNHIT3, KIAA0319L, FBXO36, TTC31, RALA, CSTF1, BRAP, RASAL2, FADS3, TAF3, PAK4, UBL5,
DICER1, TBCD, MLST8, OR10S1, FAM114A2, NDUFC1, PHB2, SF3A2, TPK1, ARSK, NEK9, ENKD1, TTC21A, DMAP1, CUTC, PHRF1, NR2C1, CYP20A1, POU2F2, PLA2G15, ANXA11, COX17, COX16, INO80B, LOC100289361,
TAF1A, NDUFS6, UBE2G2, SACK1H, TSLIG2, C2CD2, ARFRP1, UBE2QL1, SNX18, SELENOI, TRIP10, SAXO2, ANKRD30BL, NACA, SART1, RBSN, ZNF740, RSRC1, NAA50, NFS1, VPS28, RPS3A, OGFOD3, ACTMAP, SKIDA1,
POLL, SKIC3, SNX32, PSD, AURKA, DDX42, SCNM1, RPS6KC1, MCRS1, NMI, GPHN, HPVC1, NACC1, KAT8, TTC9C, NUDT6, RBM38, VPS72, TNFSF9, ZNF3, SDHD, LOC143666, CCDC77, LARP4, TOGARAM1,
TNFAIP1, RPL23AP53, LNP1, DPH1, DCTN6, BABAM2, RPL22, GCC2, LOC338739, TMEM248, ACOT8, KLHL28, LASP1, BNIP2, GABPA, ORC3, GFM1, SNX29, NUP37, PARL, MIR23B, MRPL33, EIPR1, CNOT2, MFAP3,
DCLRE1B, SNIP1, BATF2, DIS3L2, NUP107, FBXO7, USP37, CCDC71, CASC2, MRPL4, MRPS28, POC1B, S100PBP, ARHGAP45, IMPACT, NEDD8-MDP1, ACY3, KIF20A, RAD54L, CFAP61, CDC123, GSDMD, CCDC174, RREB1, NFXL1,
MTA1, MGC72080, RWDD1, METTL25, IQCK, ATP5PF, ARL6IP6, DUT, ZSWIM3, LOC100505622, ABHD17B, ERCC4, LOC100133315, GTF2A2, KDM5A, USP38, SRSF6, PKD1L1, LRIF1, PCBP2, SRP54, LOC100507250, DUS3L, CAND1, CARF,
FTSJ3, SAMM50, KRIT1, ZFR, TSHZ1, TMEM198B, SURF6, STX18, PSMG4, ZNF764, CSTF3, DICER1-AS1, SRP72, OGFR, SRCAP, ADGRF3, DNAJC14, SBNO2
